# Golgi to plasma membrane transport

Organism: Caenorhabditis elegans
Source: Gene Ontology annotations
Aspect: biological process
Evidence codes: IBA biological aspect of ancestor; IEA electronic annotation

The directed movement of substances from the Golgi to the plasma membrane in transport vesicles that move from the trans-Golgi network to the plasma membrane. Golgi to plasma membrane transport precedes exocytosis.

Genes annotated directly (2):
- sec-15 (Exocyst complex component 6): involved in, IEA
- sec-8 (Exocyst complex component 4): involved in, IEA

Genes annotated directly: involved in, IBA (8):
- exoc-8 (Exocyst component Exo84 C-terminal domain-containing protein;PH domain-containing protein)
- sec-3 (Exocyst complex component 1)
- C31E10.6 (CCDC93 N-terminal domain-containing protein)
- apt-9 (ADP-ribosylation factor-binding protein GGA1)
- lgl-1 (Lethal giant larvae homologue 2 domain-containing protein)
- C31E10.5 (CCDC93 N-terminal domain-containing protein)
- C16A11.2 (CCDC93 N-terminal domain-containing protein;DUF4200 domain-containing protein)
- tom-1 (Lethal giant larvae homologue 2 domain-containing protein;V-SNARE coiled-coil homology domain-containing protein)

Further genes annotated to more specific terms (6):
- Y47G6A.18 (Golgi phosphoprotein 3 homolog sauron)
- R12B2.2 (Golgin-45)
- T03F1.12 (Protein SYS1 homolog)
- Y54E10BR.2 (ADP-ribosylation factor-related protein 1)
- phaf-1 (PHAF1 protein T01G9.2)
- nsf-1 (Vesicle-fusing ATPase)

Identifier: GO:0006893
Synonyms: Golgi to plasma membrane vesicle-mediated transport
Parent terms: is a post-Golgi vesicle-mediated transport; is a vesicle-mediated transport to the plasma membrane
Child terms with annotated genes: Golgi to plasma membrane protein transport (6)
